Organism: Homo sapiens
Source: Enrichr library Rummagene signatures
Set type: gene sets mined from supplementary tables of open-access papers
Resource: https://rummagene.com/

Labelled up (49):
CA3, RAMP1, AKR1B1, ACADM, ENO3, TPM3, RPSA, OTC, FABP3, CAV1, HSP90AB1, ACADL, PLA2G7, CAV2, CKM, NME2, RPL22, ATP5F1A, ARPC1B, CDH5, NME2P1, PGAM2, MYH7, RPS20, ARPC5,
RPSA2, ATIC, H2AZ1, TGFB3, PLCD4, NME1-NME2, CTSB, TPM2, ADSS1, MYL11, MEF2C, CACNG1, NUDT2, EIF4E2, PTGS1, AMPD1, HSP90AB3P, RYR1, COX7C, PSMB7, CKMT2, EPHX1, DDOST, DCN

Gene list: PMC3102668-pone.0019774.s021.xls-LR2 Vs LR1-up Regulation-Pig Gene Name
Study: PMC3102668
